DGIdb Drug Targets 2024
Organism: Homo sapiens
Source: Enrichr
Each entry lists protein targets of a drug or compound.

BUTORPHANOL: CYP2C9, OPRD1, CYP1A2, OPRK1, OPRM1, CYP3A4
CANERTINIB: YES1, ERBB2, BMX, EGFR, MTOR
CARBACHOL: CHRM3, CHRNA2, CHRM1, CHRM2, P2RY2
CARBIDOPA: KDM4A, DDC, ALDH1A1, KDM4E, MAPT, HPGD, EHMT2, HSD17B10
CARMUSTINE: CYP2C9, ALDH1A1, GSR, MGMT, CYP2D6, CYP3A4, CYP2C19
CEP 1347: RPS6KA6, RPS6KA1, MAP3K10, MAP3K11, MAP3K9, MAP3K12, MAP4K4, MAP3K13
CHENODIOL: AR, ABCB11, NR1I2, PLA2G1B, GPBAR1, NR1H4
CHLOROTHIAZIDE: SLC12A3, CA2, CA1, CA4, KCNMA1
CHLOROTRIANISENE: AR, RORC, ESR1, ESR2, NPSR1
CHLORPROTHIXENE: HRH1, HTR2C, DRD1, HTR2A, DRD2, HTR2B, DRD3
CILENGITIDE: ITGA5, ITGB5, ITGB3, BCL2, ITGAV
CLEVIDIPINE: CACNA1C, CACNA1S, CACNA1B, CACNG1, CACNA1D, CACNA1F
CLONIDINE: CYP2C9, CYP2D6, PRL, ADRA2C, CYP2C19, ADRA2B, ADRA2A
CNS 5161: GRIN3A, GRIN2B, GRIN2A, GRIN3B, GRIN2D, GRIN2C, GRIN1
CRENOLANIB: IDH1, PDGFRB, PDGFRA, FLT3, IDH2, MET, CBL, ALK
CYPROTERONE: AR, CYP2C9, CYP2D6, CYP1A2, CYP3A4, CYP2C19
CYPROTERONE ACETATE: AR, ADRA1D, PGR, NR3C1, PAEP
DABIGATRAN: NQO2, ADK, HYOU1, HNRNPC, F2, HNMT
DABRAFENIB MESYLATE: MAP2K4, MAP2K5, MAP2K2, MAP2K3, MAP2K1, BRAF, MAP2K7
DANTROLENE: CYP2C9, RYR1, MAPT, CYP2D6, CYP1A2, CYP2C19
DENILEUKIN DIFTITOX: IL2RA, IL2RB, EEF2, IL2RG, IL12RB2, IL12RB1
DESLANOSIDE: AR, FXYD2, ATP1A4, ATP1A3, ATP1B3, ATP1A1, ATP1B2, ATP1B1
DEXTROMETHORPHAN: GRIN3A, SIGMAR1, ABCB1, CYP2D6, ERCC6, CYP3A4
DIBUCAINE: GMNN, KDM4E, SCN10A, CYP1A2, SCN5A, MYO9B
DICUMAROL: CYP2C9, VKORC1, GSTM1, CDKN1A, NFE2L2
DICYCLOMINE: CHRM1, CYP2D6, CYP1A2, DRD1, CYP3A4
DIENESTROL: GMNN, ADRB2, CYP3A4, ESR1, ALOX15B, NFE2L2
DILTIAZEM: CYP2C9, CYP1A2, CACNG1, CYP3A4, CYP2C19
DINACICLIB: CDK9, CDK5, CCNE1, MYC, CDK2, CDK1
DINOPROSTONE: PTGER1, PTGER2, PTGER3, PTGER4, TSHR
DIPIVEFRIN HYDROCHLORIDE: ADRB1, ADRB2, ADRA1D, ADRA1B, ADRA2C, ADRA1A, ADRA2B, ADRA2A
DOLASETRON: KCNQ1, HTR3D, HTR3E, HTR3C, HTR3A
DOMPERIDONE: ABCB1, ATAD5, CYP2D6, DRD2, KCNH2
DOXACURIUM CHLORIDE: CHRNA2, CHRND, CHRNA1, CHRNE, CHRM2, CHRNG, CHRNB1
DOXAZOSIN: ATAD5, ADRA1D, ADRA1B, MTOR, ADRA1A
DROPERIDOL: CYP2D6, HTR2A, DRD2, DRD3, DRD4
DURVALUMAB: IDH1, CD274, MLH1, PBRM1, ATM, MSH2, PMS2, ALK
DYPHYLLINE: PDE4D, PDE4C, PDE4B, PDE4A, PDE7B, PDE7A
E 3810: PDGFRB, FLT1, PDGFRA, FLT4, FGFR1, KDR, FGFR3, FGFR2
ENCORAFENIB: NRAS, MAP2K1, PTEN, BRAF, TP53
